Organism: Mus musculus
Source: Gene Ontology annotations
Aspect: molecular function
Evidence codes: IBA biological aspect of ancestor

Genes annotated directly (1):
- Tbxa2r: enables, IBA

GO term: thromboxane A2 receptor activity
Combining with thromboxane A2 (TXA(2)) and transmitting the signal across the membrane to activate an associated G-protein.
Identifier: GO:0004961
Synonyms: TXA(2) receptor activity; TXA2 receptor activity
Parent terms: is a thromboxane receptor activity
